Medial mammillary nucleus
Mus musculus, Enrichr library Allen Brain Atlas

Set type: genes expressed above or below the brain average in a brain structure
Resource: http://www.brain-map.org/

Up-regulated or higher (388):
Aadac, Abca13, Abcc9, Accs, Acrv1, Adh4, Adm, Afm, Aif1l, Aimp2, Akr1b10, Aldh16a1, Alg9, Alppl2, Angptl7, Anxa4, APOBEC3B, Arg1, Arhgap17, Arhgap6, Arl6, Armcx3, Arpc1b, Asb4, Ascl2,
Asf1b, Atpaf2, Axl, Baiap2l1, Bgn, Birc3, Birc5, Bmx, Bpi, Btc, Btg4, Btn1a1, Btn2a2, C10ORF128, C11ORF86, C1d, C2, C2ORF49, C2ORF68, C3, C3ORF52, C6ORF211, C8ORF37, Cacng1, Calcrl,
Calr3, Cant1, Caps2, Ca3, Cartpt, Catsper3, Cav1, Ccl19, Ccl2, Ccl24, Ccn4, Ccnb1, Ccne2, Cd180, Cd300c, Cd44, Cd5l, Cd74, Cd86, Cdc42ep5, Cdk20, Cenpq, Cetn3, Cfb, Chpt1,
Chrdl1, Chrm5, Chtf18, Cideb, Clcc1, Cldn8, Cln3, Cmklr2, Cmtm8, Cnga4, Col1a1, Col5a2, Col9a1, Cop1, Cox16, Cp, Crebzf, Crip1, Crip3, CSHL1, Csn2, Cst11, Cst5, Ctsk, Ctsz,
Ctxn2, Cul7, Cxcl10, Cxcr1, Cxcr2, Cpn1, Cyp26a1, Cyp39a1, D2hgdh, Dapk2, Dcdc2a, Ddah2, Ddx3y, Degs2, Dnase1l3, Dock7, Dpep1, Dpysl5, Duoxa1, DUSP13, Eddm3b, Edem1, Efhd1, Egf, Elovl3,
Eml6, Emp3, Enkur, Ephx3, Ercc8, Etaa1, Exoc6, Exosc3, F3, Fam76b, Fastkd5, Fbln1, Fbxo32, Fbxo8, Fcer2a, Fcgrt, Fgb, Fgfbp1, Fgfr4, Fgg, Fgl2, Fhit, Fhl5, Foxl1, Frg1,
Fzd2, G3bp1, Galm, Gast, Gemin4, Gfpt2, Ggcx, Ghrhr, Gin1, Gjd4, Gls, Gnb1l, Golga5, Gpr142, Gpr156, Gpr174, Gpr22, Gpr35, Gpr55, Gpx7, Gpx6, Grm2, Gucy2c, Hadh, Hand1, Ppox,
Hdc, Hes7, Hgd, Hhat, Hoxd10, Hpx, Hsd17b2, Hyal1, Ifitm3, Igbp1, Igf2, Igsf1, Ikzf1, Il13ra1, Il13ra2, Il1rl1, Il1rn, Il20rb, Il4ra, Il6ra, Impa2, Ints8, Itln1, Izumo1, Katna1,
Kdm4b, Kif18a, Kif18b, Klkb1, Krt14, Lad1, Lamb2, Lipt1, Lman1l, Lmbr1l, LOC102723899, Lox, Lrrc42, Lrtm1, Lztfl1, Mafk, Magel2, Masp2, Mat1a, Matn1, Mbd3l1, Mctp1, Meox1, Miox, Mkrn1,
Mogat2, Morn3, Mpped2, Mpzl2, Ms4a8a, Mthfd2l, Mybpc2, Myh7, Myl12b, Myl9, Mylk, Myo5b, Myocd, Myom3, Mypn, Nfatc2ip, Nhlh1, Nipsnap3a, Nkain4, Nkpd1, Nlrc4, Nlrx1, Noxa1, Nufip1, Nup155,
Nupr1, Nxph4, Opn1mw, Or1d2, Or2t1, Or52d1, Otor, P2ry14, P3h1, Palld, Pard6g, Parvg, Patl1, Pde6a, Pdik1l, Pdilt, Peli2, Pglyrp1, PIH1D3, Pik3r4, Pilra, Pitx2, Pkd1l1, Plac1, Plcb3,
Plek2, Pold2, Postn, Pou2f2, Prdm9, Prelp, Prss41, Prss50, Psmg2, Ptpn6, Pts, Pwp1, Rassf7, Rbm11, Rbm6, Recql5, Retn, Rfwd3, Rfx7, Ripk1, Rnase9, Rnf139, Rnf170, Rnf38, Rnf40,
Rpl12, Rpl37, Rpp21, Rtn4ip1, Rtp2, Rwdd2b, Ryr3, S100a6, Sass6, Sav1, Sectm1b, Sell, Sema4a, Serpina11, Serpinb12, Serping1, Sft2d2, Shisa2, Shroom1, Sirt5, Sla2, Slamf1, Slc16a10, Slc17a2, Slc33a2,
Slc5a11, Slc5a12, Slc5a2, Slc67a1, Slc6a12, Slc7a6os, Slitrk6, Smc1b, Sncaip, Snx11, Sox11, Spaca7, Spink1, Spon2, Stab1, Stk3, Stk4, SULT1C3, Supt7l, Suv39h2, Sytl4, Tap2, Tbc1d8b, Tbrg4, Tex11,
Tgfbr1, Tigd3, Timp1, Tipin, Tm9sf4, Tmco4, Tmem204, Tmem209, Tmem45b, Tmem79, Tmem95, Tmem97, Tmprss11d, Tnfrsf11b, Tnfsf8, Tnni3, Trib3, Trim56, Trmt6, TTC30A, Txnip, Txnrd2, Uhrf1, Upk1b, Vkorc1,
Vtn, Vwa1, Wdr46, Wdr55, Wfdc1, Wif1, Wnt3a, Ythdf2, Zbp1, Zfp263, Zfp346, Zg16

Down-regulated or lower (438):
Abca3, Abcc10, Abce1, Abcg1, Abo, Acad11, Acox3, Actr8, Acvr1b, Add3, Adra1a, Afg3l2, Agk, Agpat4, Ahcyl1, Ankrd7, Ap2s1, Arf4, Por, Arhgef11, Asah1, Asprv1, Asxl2, Atp2b2, Atp5mc3,
Atp5pb, Atp6v1e2, Atxn2, Bcas2, Bcl2l15, Bcl7a, Bicd1, Brd9, Bsn, Bud23, C19ORF10, C1galt1c1, C1ORF131, C2ORF70, C3ORF20, C5ORF15, C5ORF34, C6ORF163, Ca11, Cadm3, Cadm4, Capn5, Ccdc60, Ccdc87, Ccdc91,
Ccdc92, Cct5, Cdk10, CDK11A, Cdk8, Cdkn2a, Cenpc1, Cenpw, Cep295, Cgn, Ckmt2, Clcnka, Cndp2, Cnksr1, Cops8, Cplx1, Cpne4, Cpne8, Crebbp, Cse1l, Ctr9, Ctsb, Ctsg, Cuedc2, Cul9,
Cygb, Dcaf15, Dcun1d3, Dcun1d5, Ddhd2, Ddost, Ddx10, Ddx28, Ddx52, Dffb, Dgki, Dhrs7b, Dhx37, Dhx57, Diaph1, Dipk1b, Diras2, Dmxl2, Dnajb14, Dnttip1, Dpp10, Dpp7, Eapp, Ecscr, Ehd1,
Elfn2, Eno3, Entpd7, Entrep2, Evi5, Fam135a, Fam171a1, Fbxo7, Fcrl1, Fem1c, Fgd1, Fkbp2, Foxp4, Fxr1, G0s2, Gad1, Gak, Ganab, Gapdhs, Gdf11, Gdpd1, Gfod2, Git1, Glmn, Gna12,
Gnai1, Gopc, Gpatch1, Gpbp1, Gpr135, Gria3, Grid1, Gse1, Gtf3c6, Haao, Hexb, Hfe, HLA-A, Hsdl1, Htr1b, Hus1b, Hydin, Ibtk, Id4, Ier5l, Ift122, Igf1r, Iho1, Il13, Il18rap,
Immt, Impa1, Ing1, Inpp4b, Ints5, Irak3, Irf2bp1, Iscu, Isg20l2, Iws1, Jak1, Kcnab1, Kcnj12, Kctd2, Kctd3, Rbp2, Khnyn, KIAA0586, KIAA1244, Kif3a, Kif3c, Kifc3, Klf8, Klhl17, Klhl30,
Klhl4, Klk8, Krt12, Letm1, Lgi1, Lgmn, Lgsn, Lin52, Lin7b, Lmbrd2, Lmtk2, LOC101928220, Lypd6, Lypla2, Lysmd1, Magi2, Magi3, Map3k15, Pcm1, Mcat, Med14, Men1, Mettl1, Mettl4, Mfap1a,
MGC50722, Mia2, Mllt10, Mnat1, Mrpl2, Mrpl49, Mrpl9, Mrps26, Mrps27, Msc, Msh3, Mtdh, Mtg1, Mtif3, Naa40, Nat10, Naxd, Ndufb11, Ndufb6, Nek9, Neo1, Net1, Nit1, Nme1, Nol9,
Npc2, Npm2, Nptx1, Nqo1, Nsa2, Nsmce3, Nsun7, Nt5c, Nudt11, Nup188, Nup62, Nup85, Oaz3, Opa1, Ormdl2, Paqr9, Park7, Pbrm1, Pccb, Pcdhb6, Pcyox1, Pdcd10, Pde10a, Pds5a, Pdss2,
Peds1, Pgap4, Phf10, Phip, Phospho1, Piga, Pigq, Pik3cb, Pink1, Piwil2, Pkp2, Plpbp, Plxna1, Pmm1, Pms2, Pnpla5, Pold3, Polg, Polr1e, Pon2, Ppm1l, Ppp1cb, Ppp1r37, Ppp2r2d, Ppp2r5e,
Ppp3r1, Ppp5c, Ppp6r3, Pqbp1, Praf2, Prdm10, Prkdc, Psmd6, Psme2, Ptges, Ptgfrn, Rab11fip2, Rab28, Rab4b, Rad51c, Ralgps1, Rap1gap2, Rapgef1, Rasgrf2, Rassf3, Rbsn, Rc3h1, Rdh14, Reg3a, Retreg3,
Rev3l, Rhob, Rims1, Ripor1, Rit2, Rnf133, Rnf157, Rnf220, Rnf25, Rnf5, Robo3, Rp1, Rprd2, Rps6ka1, Rrn3, Rsl1d1, Rtn3, Rufy1, Ruvbl1, Ruvbl2, Safb2, Sanbr, Sap30l, Sar1b, Sars1,
Sdhd, Sec23ip, Sel1l, Septin9, Sfmbt2, Sgcb, Sh2d3c, Sh3glb2, Shisa5, Sirt7, Slc10a5, Slc17a7, Dda1, Slc25a16, Slc32a1, Slc35b4, Slitrk1, Sntn, Snupn, Sowahd, Spa17, Spire2, Spry3, Srgap2, Srpk1,
Srsf9, St6galnac2, Stac, Stap1, Star, Stil, Stim2, Rp2, Stk38, Stx7, Susd4, Sytl1, Tada3, Taf8, Tafa5, Tbc1d30, Tbl3, Tdp2, Tecpr2, Tent4a, Tesc, Thoc2, Thoc7, Thsd7a, Timm44,
Tlk1, Tmco6, Tmem102, Tmem129, Tmem14a, Tmem151b, Tmem170, Tmem19, Tmem35a, Tmem63b, Togaram1, Tprg1l, Trappc1, Trim35, Trp73, Trpa1, Trpv2, Tsks, Ttll4, Tuba1a, Tyw1, Ube2e1, Ube3d, Ube4b, Ubqln4,
Ubxn4, Ucn, Uggt2, Upk3a, Usp26, Usp44, Usp47, Usp5, Uxs1, Vgll3, Virma, Vstm2b, Wdfy1, Wdr62, Wdr64, Wdr7, Whrn, Wwc2, Xab2, Xk, Xkr9, Yeats2, Ykt6, Zdhhc11, Zdhhc17,
Zfp112, Zfp329, Zfp335, Zfp385b, Zfp553, Zfp668, Zfp704, Zfp710, Zfp775, Zic3, Zkscan1, ZNF597, ZNF707
